# negative regulation of iron ion import across plasma membrane

Organism: Homo sapiens
Source: Gene Ontology annotations
Aspect: biological process
Evidence codes: IMP mutant phenotype

Any process that stops, prevents or reduces the frequency, rate or extent of iron ions import across plasma membrane.

Genes annotated directly (1):
- ISCU (iron-sulfur cluster assembly enzyme): involved in, IMP PMID:20436681

Identifier: GO:1904439
Parent terms: is a negative regulation of iron ion transmembrane transport; is a regulation of iron ion import across plasma membrane
Regulates: negatively regulates iron ion import across plasma membrane
